GO0060170 cilium membrane
Homo sapiens, miEAA, miRWalk GO mature

microRNAs (24):
- hsa-let-7b-5p
- hsa-miR-106a-5p
- hsa-miR-124-3p
- hsa-miR-125a-3p
- hsa-miR-1307-3p
- hsa-miR-15b-5p
- hsa-miR-16-5p
- hsa-miR-17-5p
- hsa-miR-192-5p
- hsa-miR-197-3p
- hsa-miR-20a-5p
- hsa-miR-215-5p
- hsa-miR-218-5p
- hsa-miR-23a-3p
- hsa-miR-335-5p
- hsa-miR-339-5p
- hsa-miR-34a-5p
- hsa-miR-373-3p
- hsa-miR-421
- hsa-miR-455-3p
- hsa-miR-615-3p
- hsa-miR-652-3p
- hsa-miR-744-5p
- hsa-miR-877-3p
